Organism: Homo sapiens
Source: Enrichr library HuBMAP ASCT plus B augmented w RNAseq Coexpression
Set type: marker genes of a cell type
Resource: https://hubmapconsortium.github.io/ccf-asct-reporter/

Genes (98):
ABCC8, ACTL6B, ADCYAP1, ADGRA1, AQP8, ASCL1, ASXL3, ATOH1, BTBD17, C2orf72, CA7, CACNG5, CAMKV, CBLN1, CDK5R2, CDX1, CELF3, CFC1, CHGA, CHGB, CKB, CLCA1, CNGA3, CNTFR, CPLX2,
CRYBA2, CTNND2, DUSP26, EDN3, EFNA2, ELAVL4, ENTREP2, EPHA7, FBLL1, FEV, GAP43, GCG, GLRA2, GRIK3, GRM8, GUCA2A, HPCA, IGSF21, INA, INSL5, INSM1, KCNB2, KCNC1, KCNQ2, KIF1A,
KIF5C, KLHDC8A, KRTAP13-2, LY6H, MS4A12, MYT1, NCAN, NKX2-2, NOL4, NOS2, NPTX2, NXPE4, PAK5, PCDH8, PHGR1, PYY, RAB3C, RETNLB, RFX6, RIIAD1, RIMBP2, SCGN, SCRT1, SH3GL2, SI,
SLC17A6, SLC35F1, SNAP91, SOWAHA, SOX1, SST, STMN2, SYP, SYT13, SYT4, TAGLN3, TMEM179, TMEM196, TMIGD1, TOX3, TPSG1, TSPAN11, TTBK1, UCN3, VSTM2A, XKR7, ZCCHC12, ZNF536

Gene set: Neuroendocrine (id:456)
